spermatozoon
Drosophila melanogaster, FlyBase phenotype annotations (phenotypic class, or the anatomical structure affected)

A mature, haploid male gamete.

Identifier: FBbt:00004954
Synonyms: sperm
Parent terms: is a gamete; is a male germline cell; part of testis

Genes whose perturbation gives this phenotype (175):
- Ack: Ack<86> PMID:23562806
- ana1: ana1<mecB> PMID:19293139
- asun: asun<f02815> PMID:19357193
- Atat: Atat<KG05974> PMID:32589908; Atat<MI10200> PMID:32589908
- Atg8b: Atg8b<16> PMID:33249988
- atlas: atlas<Δ> (decreased number) PMID:34478447
- bam: bam<tub3'.Tag:HA> PMID:23154414
- betaTub85D: βTub85D<6> PMID:7705629; βTub85D<432> PMID:11452012; βTub85D<432> PMID:7705629; 1 more
- blanks: blanks<KG00804> PMID:21912621
- bol: bol<unspecified> PMID:12499397; bol<M-introns.KO> PMID:33177084; bol<intron3.KO> PMID:33177084; 2 more
- Cad99C: Cad99C<248A> PMID:26673329
- Cap-H2: Cap-H2<Z3-0019> PMID:18927632
- Cep135 (Centrosomal protein 135kDa): Cep135<c04199> PMID:19321663; Cep135<f01951> PMID:19321663
- Cep97: Cep97<Δ> PMID:32589908
- CG12395: Spef1a<1> PMID:40492112
- CG13032 (uncharacterized protein): Ccdc13<1> PMID:40492112
- CG31546: CG31546<KO> (absent) PMID:39739532
- CG31802 (uncharacterized protein): CG31802<KO> (absent) PMID:39739532
- CG4045 (uncharacterized protein): Mettl1<KO1> (absent) PMID:39317727
- CG43167: kj<Δ> (decreased number) PMID:39903197
- CG4511: PhLP3<EY13373> (decreased number) PMID:39480878
- CG7601: CG7601<KO> PMID:39739532
- CG9222 (uncharacterized protein): Tssk2<KO> PMID:40335644
- CG9899: Ctr9L<LF> PMID:40763999
- chb: chb<5> PMID:15240569
- Chc: Chc<4> PMID:9550716
- ClpX: ClpX<LA00797> PMID:39934413
- cmb: cmb<KO> PMID:31391193; cmb<KO> PMID:40396915
- CNT1: CNT1<FD> (increased number) PMID:36105362
- COX4L: COX4L<KO> (absent) PMID:35327978
- Cp110 (Centriolar coiled coil protein 110kDa): Cp110<Δ> PMID:32589908
- csul: csul<e00797> PMID:16753561
- ctp: ctp<ins1> PMID:15020714; ctp<DIIA82> PMID:15020714
- Cyp40: Cyp40<KO> (absent) PMID:33176138
- Dic61B: Dic61B<ms21> PMID:11910129
- didum: didum<Q1052st> PMID:16126191
- dila: dila<81> PMID:21750193
- Dlc90F: Dlc90F<EP3634> PMID:11405626; Dlc90F<05090b> PMID:11405626; Dlc90F<05089> PMID:11405626; 1 more
- Dnaaf3: Dnaaf3<ΔCR> (absent) PMID:34553759
- Dnaaf4: Dnaaf4<null> PMID:35873488
- Dnaaf6: Dnaaf6<null> PMID:35873488
- Dnah3: Dnah3<MB05004> PMID:26608786
- Dnai2 (dynein, axonemal, intermediate chain 2): Dnai2<MB06262> PMID:26608786
- dolly-1: dolly-1<03817> PMID:18405358
- dolly-2: dolly-2<Z4879> PMID:18405358
- Dpy-30L2: Dpy-30L2<6-1> PMID:18588663
- dud: dud<Hb328> PMID:9550716
- EcR (Ecdysone receptor): EcR<06410> PMID:9550716
- eIF2A: eIF2A<c00723> (absent) PMID:34278643
- eIF4E5 (eukaryotic translation initiation factor 4E5): eIF4E5<B8b> (absent) PMID:36695474; eIF4E5<D19a> (absent) PMID:36695474; eIF4E5<B8a> (absent) PMID:36695474
- eIF4G2: eIF4G2<3572D-175ca> PMID:17611222
- f7: f7<1> PMID:9267182
- fwd: fwd<unspecified> PMID:10934029
- gdrd: gdrd<GD7669> PMID:28104747; gdrd<1> (absent) PMID:33712569
- Grip163: Grip163<Δ11> (absent) PMID:39448788
- gudu: gudu<KO> PMID:40335644
- HDAC6: HDAC6<KO> PMID:32589908
- heph: heph<2> PMID:20616016; heph<2> PMID:12805208
- hmw: hmw<1> PMID:24554765
- Hsc70-4: Hsc70-4<Tag:FLAG> (decreased number) PMID:33177084; Hsc70-4<Tag:FLAG> PMID:33177084
- Hsp60C: Hsp60C<Tag:FLAG> (decreased number) PMID:33177084; Hsp60C<Tag:FLAG> PMID:33177084
- Hsp83: Hsp83<9J1> PMID:10049923; Hsp83<e1D> PMID:10049923; Hsp83<e6D> PMID:10049923; 6 more
- HtrA2: HtrA2<Δ1> PMID:19282869
- Ipo9: Ipo9<KO> (absent) PMID:33632744
- Iswi: Iswi<1> PMID:26549447
- ix: ix<5> PMID:12448853
- jar: jar<1> PMID:10588662; jar<mmw14> PMID:10588662
- JYalpha: JYalpha<8c> PMID:16960009; JYalpha<KG09295> PMID:16960009
- kl-3: kl-3<104b>
- knon: knon<1400> PMID:28335714
- Kpc1: Kpc1<MI12673> PMID:33378371
- Kpc2: Kpc2<1> PMID:33378371; Kpc2<Z2-5905> PMID:33378371
- Lam: Lam<P> PMID:9166402
- lncRNA:CR42858: lncRNA:CR42858<KO> PMID:27516619
- lncRNA:CR42859: lncRNA:CR42859<KO> PMID:27516619
- lncRNA:CR43282: lncRNA:CR43282<KO> PMID:27516619
- lncRNA:CR43306: lncRNA:CR43306<KO> PMID:27516619
- lncRNA:CR43416: lncRNA:CR43416<KO> PMID:27516619
- lncRNA:CR43484: lncRNA:CR43484<KO> PMID:27516619
- lncRNA:CR43753: lncRNA:CR43753<KO> PMID:27516619
- lncRNA:CR43802 (long non-coding RNA:CR43802): lncRNA:CR43802<KO> PMID:27516619
- lncRNA:CR43848: lncRNA:CR43848<KO> PMID:27516619
- lncRNA:CR43852: lncRNA:CR43852<KO> PMID:27516619
- lncRNA:CR43862: lncRNA:CR43862<KO> PMID:27516619
- lncRNA:CR44412 (long non-coding RNA:CR44412): lncRNA:CR44412<KO> PMID:27516619
- lncRNA:CR44420 (long non-coding RNA:CR44420): lncRNA:CR44420<KO> PMID:27516619
- lncRNA:CR44585: lncRNA:CR44585<KO> PMID:27516619
- lncRNA:CR45542: lncRNA:CR45542<KO> PMID:27516619
- lncRNA:TS1: lncRNA:TS1<KO> PMID:27516619
- lncRNA:TS2 (long noncoding RNA: testis-specific 2): lncRNA:TS2<KO> PMID:27516619
- lncRNA:TS23: lncRNA:TS23<KO> PMID:27516619
- lncRNA:TS26: lncRNA:TS26<KO> PMID:27516619
- lncRNA:TS27: lncRNA:TS27<KO> PMID:27516619
- lncRNA:TS3: lncRNA:TS3<KO> PMID:27516619
- lup-3: lup-3<HB108> PMID:18405358
- lup-4: lup-4<HA30> PMID:18405358
- maca: maca<R1> (absent) PMID:34181646; maca<null> (absent) PMID:34181646
- mei-P26: mei-P26<mfs1> PMID:10924472
- Mer: Mer<3> PMID:18186933
- mfr: mfr<1>; mfr<Z2713> PMID:17386097; mfr<Z6248> PMID:17386097; 3 more
- mfrn: mfrn<SH115> PMID:20565922
- mfs(2)350: mfs(2)350<1> PMID:6777425
- Mhc: Mhc<ifm(2)RU2-3>; Mhc<ifm(2)RU2-2>
- mip120: mip120<67> PMID:17403774
- mle: mle<1> (heat sensitive) PMID:9507080; mle<4> PMID:9507080; mle<6> (heat sensitive) PMID:9507080
- mlt: mlt<4210> PMID:9550716
- mmei-1: mmei-1<1> PMID:9267182
- moz: moz<UK> PMID:9550716; moz<5720> PMID:9550716
- ms(1)16: ms(1)16<1> PMID:114601
- ms(1)4: ms(1)4<1> PMID:114601
- ms(2)05704: ms(2)05704<05704> PMID:9550716
- ms(2)1: ms(2)1<1>
- ms(2)3R: ms(2)3R<1> PMID:4622314
- ms(2)Fra-1: ms(2)Fra-1<Fra-1> PMID:18405358
- ms(2)Fra-15: ms(2)Fra-15<Fra-15> PMID:18405358
- ms(2)Fra-38: ms(2)Fra-38<Fra-38> PMID:18405358
- ms(2)Fra-39: ms(2)Fra-39<Fra-39> PMID:18405358
- ms(2)Fra-4: ms(2)Fra-4<Fra-4> PMID:18405358
- ms(2)Z2181: ms(2)Z2181<Z2181> PMID:15166148
- ms(3)HO5B: ms(3)HO5B<1>
- ms(3)Z3-5231: ms(3)Z3-5231<Z3-5231> PMID:18405358
- Mst33A: Mst33A<KO> PMID:37149634
- mtsh (mitoshell): mtsh<Z2-3484> PMID:20491580; mtsh<Z2-2620> PMID:20491580
- Naa20A: Naa20A<FRT> (decreased number, germline clone) PMID:37872135
- neb: neb<24-O> PMID:9230081
- nkg: nkg<3915> PMID:9550716
- Ntl: Ntl<129A> PMID:21298005
- orb2: orb2<R> (absent) PMID:34473243
- PAPLA1: PAPLA1<KO> PMID:25002678
- pcm: pcm<3> PMID:18652574; pcm<5> PMID:18652574
- Pink1: Pink1<B9> PMID:16672980
- Pkd2: Pkd2<1> PMID:21625494; Pkd2<ko67> PMID:21293028; Pkd2<ko67> PMID:14680633
- Poc1: Poc1<W87X> PMID:28094036; Poc1<k245> PMID:28094036; Poc1<c06059> PMID:28094036; 1 more
- poe: poe<5970> PMID:9550716
- POLDIP2: POLDIP2<del> (decreased number) PMID:39934414; POLDIP2<EY08866> PMID:39934413; POLDIP2<KO1> PMID:39934413; 2 more
- Prosalpha6T: Prosα6T<1> PMID:17728345
- Prtl99C: Prtl99C<MI10224> PMID:26673329
- Rae1: Rae1<Z5584> PMID:23788425
- rho-7: rho-7<pΔ1> PMID:16713954; rho-7<CB-0229-3> PMID:16713954
- Roc1b: Roc1b<dc3> PMID:15331761; Roc1b<F28M> PMID:15331761
- Rsbp15: Rsbp15<ΔPKA> PMID:31281031; Rsbp15<KO> PMID:31281031
- Rsph1 (Radial spoke head protein 1): Rsph1<Δ290> PMID:31281031
- Rsph3: Rsph3<Δ3-5> PMID:31281031
- Rsph4a: Rsph4a<Δ409> PMID:31281031
- Rsph9: Rsph9<Δ235> PMID:31281031
- S-Lap4: S-Lap4<MB11296> PMID:30802236
- SAK: SAK<c06612> PMID:16326102
- saturn: saturn<GD4613> PMID:28104747
- scat: scat<1> PMID:9550716
- shps: shps<1> PMID:29158336
- sip: sip<1> PMID:11973305; sip<2> PMID:11973305; sip<3> PMID:11973305
- Sirt2: Sirt2<5B-2-35> PMID:32589908
- SP: SP<0> PMID:15694303
- spag4: spag4<unspecified> PMID:20647369
- spd-2: spd-2<z3-5711> PMID:18291647; spd-2<z3-3316> PMID:18291647
- Sry-delta: Sry-δ<SF1> PMID:1516821; Sry-δ<SF2> PMID:1516821
- Stat92E: Stat92E<06346> (decreased number) PMID:38703942
- Syx13: Syx13<ff16> PMID:11732848
- t-Grip84: t-Grip84<MB07394> (absent) PMID:34660584
- t-Grip91: t-Grip91<MI05374> (absent, decreased number) PMID:34660584
- Tehao: tho<1> PMID:9550716
- Theg: Theg<MB01798> PMID:30679029
- tra2: tra2<ΔM1> PMID:9649535; tra2<B> (ectopic) PMID:11861560
- Trf: Trf<1>
- tRNA:Leu-CAA-1-1 (transfer RNA:Leucine-CAA 1-1): tRNA:Leu-CAA-1-1<amber> PMID:2174393
- Tssk: Tssk<KO> (absent) PMID:37149634
- tud: tud<1> PMID:11209888; tud<1> PMID:9520491
- Usp14: Usp14<f00779> PMID:31974276
- vib: vib<S045002c> PMID:16684816
- wam: wam<KO> PMID:32387369
- WDY: WDY<C3> (decreased number) PMID:38216628
- wuho: wuho<7> PMID:16762337
- yuri: yuri<F64> PMID:18477609
- Zmynd10: Zmynd10<EY10866> PMID:23891471
- Zw10: Zw10<5> PMID:4631596; Zw10<4> PMID:4631596
